Compounds and their targets, DGIdb
Organism: Homo sapiens

PMID29671355-Compound-12: HDAC4 (TTD)
PMID29671355-Compound-47c: HDAC4 (TTD)
PMID29671355-Compound-47d: HDAC4 (TTD)
PMID29671355-Compound-50: HDAC4 (TTD)
PMID29671355-Compound-70: HDAC4 (TTD)
PMID29671355-Compound-68b: HDAC4 (TTD); HDAC8 (TTD)
TASQUINIMOD: HDAC4 (modulator; GuideToPharmacology); S100A9 (TTD)
VALPROPYLHYDROXAMIC ACID: HDAC6 (DTC)
4-CHLOROBENZOHYDROXAMIC ACID: HDAC6 (DTC)
NICOXAMAT: HDAC6 (DTC)
BENZOHYDROXAMATE: HDAC6 (DTC)
PMID29671355-Compound-14: HDAC6 (TTD)
Sulfonamide derivative 16: HDAC6 (TTD)
PMID29671355-Compound-15: HDAC6 (TTD)
PMID29671355-Compound-16: HDAC6 (TTD)
PMID28092474-Compound-33c: HDAC6 (TTD); HDAC1 (TTD)
BAVAROSTAT: HDAC6 (inhibitor; GuideToPharmacology)
COMPOUND 7D [PMID: 19111466]: HDAC6 (inhibitor; GuideToPharmacology)
TUBACIN: HDAC6 (inhibitor; GuideToPharmacology)
COMPOUND 16 [PMID: 20947351]: HDAC6 (inhibitor; GuideToPharmacology)
COMPOUND 35M [PMID: 36073117]: HDAC6 (inhibitor; GuideToPharmacology)
NQN-1: HDAC6 (inhibitor; GuideToPharmacology)
NEXTURASTAT A: HDAC6 (inhibitor; GuideToPharmacology); HDAC1 (inhibitor; GuideToPharmacology)
DROXINOSTAT: HDAC6 (inhibitor; GuideToPharmacology); HDAC3 (inhibitor; GuideToPharmacology); HDAC8 (inhibitor; GuideToPharmacology)
SANTACRUZAMATE A: HDAC6 (inhibitor; GuideToPharmacology); HDAC4 (inhibitor; GuideToPharmacology); HDAC2 (inhibitor; GuideToPharmacology)
KA2507: HDAC6 (inhibitor; GuideToPharmacology, TTD)
PMID29671355-Compound-37: HDAC8 (TTD)
SZUH280: HDAC8 (inhibitor; GuideToPharmacology)
MARBOSTAT-100: HDAC8 (inhibitor; GuideToPharmacology); HDAC2 (inhibitor; GuideToPharmacology); HDAC6 (inhibitor; GuideToPharmacology)
J27644: HDAC8 (inhibitor; GuideToPharmacology); HDAC6 (inhibitor; GuideToPharmacology); HDAC1 (inhibitor; GuideToPharmacology)
GSK-3117391: HDAC9 (TTD)
PDX-101: HDAC9 (TTD)
PMID28092474-Compound-34: HDAC9 (TTD)
REMETINOSTAT: HDAC9 (TTD)
CMS-024-02: HDAC9 (TTD)
TINOSTAMUSTINE: HDAC9 (TTD)
CG-200745: HDAC9 (TTD)
Ampicidin analog 2: HDAC9 (TTD)
PMID28092474-Compound-32: HDAC9 (TTD)
PMID29671355-Compound-69: HDAC9 (TTD)
